Disease: Hamman-Rich Disease
Species: Homo sapiens
Database: DisGeNET, all sources
UMLS: C4721508
Class: Disease or Syndrome

Score 0.3 or more (19):
DSP, ESR1, GPER1, HIF1A, MMP3, PARN, PLAU, SFTPC, STAT3, TERC, TERT, WNT5A, FAM13A, ATP11A, RTEL1, STN1, DPP9, MUC5B, SFTPA2

Score 0.1 to 0.3 (1):
CCL2
